Organism: Mus musculus
Source: RegNetwork

Targets (37):
- Nr2f6 (nuclear receptor subfamily 2, group F, member 6)
- Nr5a1 (nuclear receptor subfamily 5, group A, member 1)
- Rxrb (retinoid X receptor beta)
- Rbm39 (RNA binding motif protein 39)
- Med1 (mediator complex subunit 1)
- Nr1h3 (nuclear receptor subfamily 1, group H, member 3)
- Foxl2 (forkhead box L2)
- Cyp19a1 (cytochrome P450, family 19, subfamily a, polypeptide 1)
- Nr1i2 (nuclear receptor subfamily 1, group I, member 2)
- Thrb (thyroid hormone receptor beta)
- Nr0b2 (nuclear receptor subfamily 0, group B, member 2)
- Rxra (retinoid X receptor alpha)
- Nr0b1 (nuclear receptor subfamily 0, group B, member 1)
- Nr4a1 (nuclear receptor subfamily 4, group A, member 1)
- Nr1d2 (nuclear receptor subfamily 1, group D, member 2)
- Nr5a2 (nuclear receptor subfamily 5, group A, member 2)
- Pparg (peroxisome proliferator activated receptor gamma)
- Esrrb (estrogen related receptor, beta)
- Rorc (RAR-related orphan receptor gamma)
- Apc (APC, WNT signaling pathway regulator)
- Nr1d1 (nuclear receptor subfamily 1, group D, member 1)
- Hnf4a (hepatic nuclear factor 4, alpha)
- Tph1 (tryptophan hydroxylase 1)
- Nr2e1 (nuclear receptor subfamily 2, group E, member 1)
- Esrrg (estrogen-related receptor gamma)
- Nr1h4 (nuclear receptor subfamily 1, group H, member 4)
- Vdr (vitamin D (1,25-dihydroxyvitamin D3) receptor)
- Rarg (retinoic acid receptor, gamma)
- Nr2c2ap (nuclear receptor 2C2-associated protein)
- Ppard (peroxisome proliferator activator receptor delta)
- Nr4a2 (nuclear receptor subfamily 4, group A, member 2)
- Vegfa (vascular endothelial growth factor A)
- Fos (Fos proto-oncogene, AP-1 transcription factor subunit)
- Abca1 (ATP-binding cassette, sub-family A member 1)
- Nrbf2 (nuclear receptor binding factor 2)
- Il23a (interleukin 23, alpha subunit p19)
- Nr1i3 (nuclear receptor subfamily 1, group I, member 3)

Regulator: Esr2 (estrogen receptor 2 (beta))
